GSC (goosecoid homeobox)
Homo sapiens, ChEA3 tissue library, upper GI

Content: genes co-expressed with the factor in samples of this tissue

Co-expressed genes (300):
S100A5, DHDH, HMGB1P13, ATP5MFP1, RP11-548K12.7, ATP6V0CP3, RP11-305A4.5, MTCYBP21, SERPINE1, RFKP1, TRIM64DP, RP11-301G19.2, DEFB134, PCDHA2, RP11-960H2.2, RP11-4M23.7, SLC15A5, RP1-34B20.19, RP11-1012A1.7, LL0XNC01-240C2.1, HLA-C, RP11-60C6.5, TM4SF1, OR7E2P, RP11-3J10.7,
PPIAP20, HLA-B, HLA-U, OR2W5, TBC1D3H, HCG4P5, NPY4R2, ACTBL2, NPPB, MTCO2P27, NCEH1, B2M, RP11-697G4.4, GPRC5A, MMP3, LAMC2, PSAP, ICAM1, FSTL3, CTB-88F18.3, HLA-A, RP11-344N10.4, RP11-1003J3.1, OR2I1, IGKV1OR-2,
RP4-801G22.2, ITGB5, IGKV1OR9-2, KRT8, OR11H4, TNIP1, NEUROG3, RP11-386I14.2, RP11-365D23.4, RP11-566K11.2, CCNE1, RP13-258O15.1, CLPSL2, AC002553.4, ISCA2P1, RP11-52B19.1, CAP1, OR2W3, KYNUP2, ALDH1A3, TNFRSF10B, YWHAQP6, SEMA7A, AC009237.17, AC009238.7,
CXCL5, MAGEB10, TRIM16, RP11-347H15.3, C3orf36, CYCSP24, ITGA3, RP11-815N9.2, CTBP2P1, KRT7, RP13-228J13.6, OR7E102P, SEC14L2, NFKB2, KRT87P, ITGA2, TRAV24, ACTG1, RP11-263I1.1, KRT18, CTSB, RPN1, CDKN1A, RP11-46D6.4, FAHD2P1,
RP11-2C24.5, RP11-516A11.1, ZMYND15, RP13-401N8.3, WFDC10B, RP11-73B8.2, SLC9B1P2, TUFT1, GS1-124K5.7, TMED9, NQO1, RP11-1110J8.1, KRT18P14, SLC2A6, RP11-96L14.8, PSMD2, RAP1BP1, RP4-533D7.3, HDGFL1, CTTN, CNN2P1, PLAUR, CTSZ, RP5-850E9.3, RP11-218E15.1,
FLII, ZFP57, AC011406.2, CSF2RBP1, ANXA3, RP11-500M8.7, CTBP2P4, CH17-8C20.4, VCP, RP11-329J18.4, MYL12A, MGLL, PVR, RP11-326A19.5, H3P38, PIP4K2C, VDAC1, RP11-20L24.1, CD24P2, YWHABP2, WWC1, MRPL45P1, PPIAP3, RP11-1081K18.1, HTATIP2,
AC000095.9, CCT2, PMEPA1, INAVA, IGHVIII-76-1, LRRC8A, TAGLN2, REG4, LIF, KPNA7, KRT18P3, PDGFB, MMP12, CXCL1, OR5P4P, IL22RA2, UGT3A2, CCND1, SERPINA3, RP11-168A11.4, PLAU, VASP, CTC-505O3.1, CLDN1, TDO2,
SEC61A1, RP11-297K7.1, AC004870.5, RP11-725G5.3, MAPKAPK2, MAGEA9B, KRT80, PPIAP16, PDCD1LG2, LBH, TBX10, LA16C-349E11.1, AC009948.7, RP11-216F5.1, MAGEA2B, CTC-575D19.1, TXNRD1, DUX4L19, SDC4, RP11-737O24.3, MYEOV, SCGB1C2, HKDC1, OSMR, APP,
SERINC2, TMBIM1, C11orf91, TNFAIP1, CNN2, ARHGDIA, ANXA2, ATP5F1AP3, PPIAP19, ST14, RP11-24M17.5, UBC, OR10H1, DDX39AP1, RP11-349G13.1, ABCA4, GPRC5D, SPDYC, RP11-152C15.1, MTND1P11, SEPTIN4, VTCN1, SPINK4, RP11-93I21.2, ATP6V1G1P2,
RP11-802O23.4, CSF3, PRAME, TMC6, ADORA2BP1, CBX5P1, ASIC5, MAGEA4, CCL7, P4HB, MMP9, SH3BP4, GPAT4, F11R, PRSS21, MAGEA12, MAGEA1, RP11-109L13.5, MAGEA9, MAGEA6, GLULP4, SQSTM1, CCL24, CCL13, PLEKHB2,
GUCA2B, RP1-177A13.1, PSMD3, DAG1, PEBP1P2, ERGIC1, REN, NAMPT, CCL18, RP11-167P22.5, IL22RA1, PARP12, IRGC, ARPC1A, UBD, SRXN1, SLC6A13, WDR1, GAPDHP33, SEMG1, CTAG2, FDFT1, VAMP3, TPM3, ABTB2,
SLC7A7, RAD17P2, AC005102.1, EVX1, CT45A3, SPOCK2, POU4F3, KRT8P35, RP11-57B24.2, PTTG1IP, CXCL8, RP11-553P9.1, IFI27, GSTM3P1, HCN4, BUD31P2, PRAG1, GBA1, ZNF280A, PITRM1, CHMP4B, RP11-411B10.8, AP2B1, RND1, LRRC59
